TG(18:4(6Z,9Z,12Z,15Z)/22:2(13Z,16Z)/18:4(6Z,9Z,12Z,15Z))
Homo sapiens, Harmonizome dataset HMDB Metabolites of Enzymes

Link: http://www.hmdb.ca/metabolites/HMDB55477
Set type: metabolite
Association: protein-metabolite associations by manual literature curation
Measurement: association by literature curation

Genes (34):
DGAT1, APOA4, PNPLA4, MOGAT1, PNLIPRP1, MOGAT2, PNLIPRP2, P4HB, LIPE, APOB, APOC3, LIPG, DGAT2, SLC27A1, CEL, PLB1, APOA5, MGLL, APOE, CETP, MOGAT3, APOA1, LPL, CD36, CPT1A,
CPT1B, LIPF, LIPA, PNPLA3, CES1, MTTP, LIPC, PNLIP, CPT2
